Set: rft1
Organism: Homo sapiens
Source: Harmonizome dataset GeneRIF Biological Term Annotations
Set type: biological term
Association: gene-biological term associations from literature-supported statements describing functions of genes
Measurement: association by literature curation
RFT1 homolog (S. cerevisiae). This gene encodes an enzyme which catalyzes the translocation of the Man(5)GlcNAc (2)-PP-Dol intermediate from the cytoplasmic to the luminal side of the endoplasmic reticulum membrane in the pathway for the N-glycosylation of proteins. Mutations in this gene are associated with congenital disorder of glycosylation type In.[provided by RefSeq, Dec 2008] (NCBI Entrez Gene Database, 91869)

Genes (2):
SLC52A1, RFT1
